Organism: Macaca mulatta
Source: Gene Ontology annotations
Aspect: biological process
Evidence codes: IBA biological aspect of ancestor; IEA electronic annotation

Genes annotated directly (3):
- ABHD16A (abhydrolase domain containing 16A, phospholipase): involved in, IEA
- HPGD (15-hydroxyprostaglandin dehydrogenase): involved in, IEA
- LYPLA2 (lysophospholipase 2): involved in, IBA; IEA

GO term: prostaglandin catabolic process
The chemical reactions and pathways resulting in the breakdown of prostaglandin.
Identifier: GO:1905344
Synonyms: prostaglandin breakdown; prostaglandin catabolism; prostaglandin degradation
Parent terms: is a prostanoid catabolic process
